GO term: enone reductase activity
Species: Arabidopsis thaliana
Database: Gene Ontology annotations
Description: Catalysis of the reaction: an enone + NADPH + H+ = a ketone + NADP+.
Identifier: GO:0035671
Parent terms: is a oxidoreductase activity, acting on the CH-CH group of donors, NAD or NADP as acceptor
Child terms with annotated genes: 3-oxo-5-alpha-steroid 4-dehydrogenase (NADP+) activity (1); Delta4-3-oxosteroid 5beta-reductase activity (1)
Aspect: molecular function
Evidence codes: IBA biological aspect of ancestor; IDA direct assay

Genes annotated directly (3):
- AOR (Oxidoreductase, zinc-binding dehydrogenase family protein): enables, IDA PMID:21169366
- AT5G58750 (NAD(P)-binding Rossmann-fold superfamily protein): enables, IDA PMID:35050133
- VEP1 (NAD(P)-binding Rossmann-fold superfamily protein): enables, IDA PMID:19166903; IDA PMID:35050133; IBA

Further genes annotated to more specific terms (1):
- DET2 (3-oxo-5-alpha-steroid 4-dehydrogenase family protein)
